# TMF1 (TATA element modulatory factor 1)

Organism: Homo sapiens
Source: ChEA3 tissue library, upper GI
Content: genes co-expressed with the factor in samples of this tissue

Co-expressed genes (300):
C14orf180, PDXDC2P, LA16C-306E5.2, CD99P1, RPS9P1, BLK, H2BP2, MYH2, BP-21264C1.1, CH17-13I23.3, ZNF550, KLRC4-KLRK1, NBPF3, SYT14P1, IGHGP, ZNF729, MIPEPP3, GCSHP3, IGKV1D-33, AC098826.5, FAM25A, CD27, PLGLB2, RP11-822E23.6, SERTM2,
OR5BK1P, CSPG4P5, CTC-250P20.2, RP11-848G14.2, RP11-100G15.12, TTN, TAOK1, HSFY2, OR8T1P, LDC1P, ORM1, RNY4P13, ANKRD20A17P, AC131097.4, YTHDF3, RP11-885B4.2, KIZ, AL365273.1, MYH7, TEX12, MYBPC1, AC096579.13, AGAP13P, CPO, BMS1P7,
GPR79P, TRGV2, IMPA1P1, HCG22, ANKRD18CP, AP005242.1, DPPA2P4, RP11-123K3.4, RP11-84A14.6, PPP1R2P1, CTD-2285G11.1, SIGLEC22P, RP11-58C22.1, RP11-303G3.6, RSU1P3, CYP4A26P, FIGNL2, SNX18P26, RP11-23J9.6, RP11-1036E20.7, PCBP2P1, IGKJ2, IGKJ1, SIGLEC6, RP11-141C7.5,
AC010642.2, AC007272.3, ANTXRLP1, RP11-369J21.13, RP11-403I13.9, TRBV27, RP3-511B24.5, PDZK1P1, AC114737.3, MT1DP, CTD-2547E10.6, ZNF705EP, HHATL, AC003958.1, KRT41P, RP11-1221G12.2, AC018804.6, ACOT6, RP11-274B21.13, RP11-15B24.3, RP11-119F19.4, AC004381.8, DDIT4L, RP11-69H7.2, RP11-231I13.2,
TMSB4XP6, IGKJ4, RBMY2CP, RBMY2DP, CYP4F25P, REG3G, AQP2, RBMY2BP, C5orf67, OR1H1P, FAM25BP, NBPF5P, OR7E28P, BMS1P3, RP11-132M7.2, FRG2KP, KRT18P60, RP11-119D9.4, GRIFIN, RP13-210D15.9, PGBD4P3, RP11-193F5.4, RP11-645C24.4, AC027682.1, PARP4P3,
TRGV1, RP11-236F9.2, WHR1B, BP-2171C21.2, CLDN34, MED28P7, MYLK4, RP11-157L3.6, CH17-478G19.2, RP11-702H23.2, RP11-403P17.5, DRC11L, OR52V1P, OR5BT1P, RP11-96A1.4, RP5-1173I20.1, AL450992.6, DEFB109B, PRSS51, AC007389.1, ST3GAL1P1, SFTA3, NEURL4, RAB40AL, SAA4,
RPL23AP1, RP11-81A22.5, UBE2L2, RP11-741G21.1, OOSP1, IFITM4P, CSPG4P13, XXBAC-BPG32J3.20, ANTXRL, RP11-392E22.5, RP11-64C12.3, CCDC180, RP11-505K9.4, TSSK1B, OR6E1P, CLCA3P, UMOD, NUP210P3, MRPS6P2, RP11-690I21.3, OR6F1, RP11-23J9.7, TSSK2, AC144568.4, AP002884.2,
PFN1P10, SAA2-SAA4, KRT37, TRGV3, RP11-402G3.5, ADAM21, ZP3RP, AC073464.7, TUBA3E, TPRG1, VENTXP6, NUS1P2, BMS1P21, KRTAP5-2, AC055876.1, UBE2Q2P11, AC010547.9, BPIFB9P, PKD1L3, IGKV3OR2-268, OR5BA1P, LINC03124, TPBGL, RBBP4P2, RP1-172N19.1,
RP11-12A20.11, RP11-686G8.1, RP11-495P10.10, MYOT, CYP2G1P, CTD-2313N18.7, TRGV4, UBE2L4, RP11-55J15.2, HMGN2P27, CTD-2007N20.1, PRR13P1, FAM25C, CALML3, SPDYE18, RPL29P23, RP11-403I13.4, RP13-228J13.10, RP11-506K19.1, GFOD3P, TRGV5, RP11-65N13.6, MT1CP, RP11-440I14.4, EIF4BP2,
UOX, AF001550.9, RNASE2, MAGEB17, RBMY2AP, HSD3BP5, SLC25A24P1, RP11-403F21.4, KRT18P7, RP11-192N10.2, RP11-119J18.1, XXBAC-BPG181B23.6, LMO7DN, FAM90A12, FAM187B2P, FGL1, RP11-73B2.6, CHMP4A, RP11-402G3.3, AKR1C8, RP11-454P7.3, RP13-210D15.4, RP11-50E11.2, GOLGA8M, LILRA3,
IGKJ3, GKN3P, RP3-465N24.5, PRAC2, KRT8P47, CEACAM20, RP11-343C2.9, RP11-613H2.1, CATSPERZ, ENPP7P3, BLID, RP11-404P21.9, C3orf85, NBPF7P, RP11-346J10.2, RP11-474N8.9, UHRF2P1, SPATA20P1, SLC6A21P, AC092835.2, RP11-262H14.11, OR10AB1P, ENPP7P4, CDRT15, CACNA1S,
NIPA2P1, CRP, OR52H2P, MYH6, RPSAP65, HAPSTR1, FAM238A, RNF126P1, RP11-508N22.9, HPD, KRT18P34, HMGN2P35, SPTLC1P1, FDPSP7, RP11-433C9.3, RNF2P1, DPYS, VPS11, VWFP1, MRPL35P3, C3orf80, RNASE3, TRIM17, SCAMP1, MALL
